Compound: Cianidanol
Species: Homo sapiens
Database: DSigDB
Evidence: ChEMBL activity

Targets (6):
- APEX1 (apurinic/apyrimidinic endodeoxyribonuclease 1): Potency 11220.2 nM; Potency 39810.7 nM
- EHMT2 (euchromatic histone lysine methyltransferase 2): Potency 28183.8 nM
- F2 (coagulation factor II, thrombin)
- FEN1 (flap structure-specific endonuclease 1): Potency 4744.4 nM
- KDM4E (lysine demethylase 4E): Potency 14125.4 nM; Potency 25118.9 nM
- POLB (DNA polymerase beta): Potency 12589.3 nM
